Compound: Valiolamine
Species: Homo sapiens
Database: Probes & Drugs

Targets (4):
- AGL (amylo-alpha-1,6-glucosidase and 4-alpha-glucanotransferase): biochemical pActivity 4.51
- GAA (alpha glucosidase): biochemical pActivity 4.24
- MGAM (maltase-glucoamylase): biochemical pActivity 5.66
- PDGFB (platelet derived growth factor subunit B): biochemical pActivity 7.31
